rpe65
Homo sapiens, Harmonizome dataset GeneRIF Biological Term Annotations

retinal pigment epithelium-specific protein 65kDa. This gene encodes a protein which is located in the retinal pigment epithelium and is involved in the production of 11-cis retinal and in visual pigment regeneration. There are two forms of this protein, a soluble form called sRPE65, and a palmitoylated, membrane-bound form known as mRPE65. mRPE65 serves as the palmitoyl donor for lecithin retinol acyl transferase (LRAT), the enzyme that catalyzes the vitamin A to all trans retinol step of the chromophore regeneration process. Both mRPE65 and sRPE65 also serve as regulatory proteins, with the ratio and concentrations of these molecules playing a role in the inhibition of 11-cis retinal synthesis. Mutations in this gene have been associated with Leber congenital amaurosis type 2 (LCA2) and retinitis pigmentosa. [provided by RefSeq, Jul 2008] (NCBI Entrez Gene Database, 6121)

Set type: biological term
Association: gene-biological term associations from literature-supported statements describing functions of genes
Measurement: association by literature curation

Genes (11):
- CEP290 (centrosomal protein 290)
- LRAT (lecithin retinol acyltransferase)
- SLC27A1 (solute carrier family 27 member 1)
- RPGRIP1 (RPGR interacting protein 1)
- RPE65 (retinoid isomerohydrolase RPE65)
- CRB1 (crumbs cell polarity complex component 1)
- ZNF492 (zinc finger protein 492)
- AIPL1 (AIP like 1 HSP90 co-chaperone)
- RBP1 (retinol binding protein 1)
- MERTK (MER proto-oncogene, tyrosine kinase)
- GUCY2D (guanylate cyclase 2D, retinal)
